Organism: Mus musculus (genes given as human orthologs)
Source: Harmonizome dataset MPO Gene-Phenotype Associations
Set type: phenotype
Association: gene-phenotype associations from phenotyping studies of knockout mice
Measurement: association by various assays depending on phenotype

Genes (23):
GAS6, CLDN4, BCL2, PKD1, NOS3, MTSS1, MKS1, GADD45A, MMP14, MTA2, FAT4, PDGFRB, POU3F3, FAS, GDNF, ALMS1, PKHD1, NFE2L2, NOTCH2, RRM2B, PKD2, FGFRL1, BAG6

Set: abnormal kidney cell proliferation
anomaly in the ability of any kidney cell population to undergo expansion by cell division (Mammalian Phenotype Ontology, MP_0011439)
Link: http://www.informatics.jax.org/searches/Phat.cgi?id=MP:0011439
